SNU-1
Homo sapiens, Enrichr library DepMap WG CRISPR Screens Sanger CellLines 2019

Set type: genes whose CRISPR knockout reduces the fitness of a cancer cell line
Resource: https://depmap.org/

Genes (298):
EIF4G1, FAM50A, KNTC1, TOMM20, WDR48, POTEG, NOLC1, TTF1, SLC20A1, NDUFB4, VPS37A, MYH9, POLE3, CNTNAP3B, TRIM49, AGAP7P, NIPBL, CXCL2, AMY1B, UMPS, NDUFC2, LIAS, ATL2, YWHAZ, WDR55,
POMZP3, KRTAP5-3, NDUFAF1, TAS2R46, DNMT1, RGPD2, INO80B, IMMT, COQ4, ARHGEF5, CDS2, RHCE, ZNF574, SASS6, SLC7A1, SUPT4H1, IPO9, GPHRA, TRERF1, ATP1B3, TRA2B, NAA38, BOD1L1, PTMA, NKAPD1,
STEEP1, CDK4, SUGT1, CDIPT, CRIPTO, METTL17, TRIP13, INTS5, TMX2, LGALS9, ARHGEF7, PNISR, DNAJC9, USP17L10, WRN, SLC7A5, SFSWAP, KRTAP5-8, DIS3, NHLRC2, PRAMEF22, MTHFD1, MAPK14, SERBP1, GABPB1,
PPP4R2, WBP1, MRPL35, CDIN1, NELFA, H2AC20, CELSR2, ZMYM2, AP1S2, KRAS, MSTO1, PQBP1, DNLZ, LSM14A, CDK12, TRAF7, TM2D2, WDR73, AHCY, CTPS1, PFAS, EHMT2, INTS12, NBPF4, PTP4A1,
RAB1B, UBE2N, PELO, ZNF320, ISY1-RAB43, ZWILCH, ETFRF1, UTP23, H3C1, H2BC26, UBAP2L, ATIC, WSB2, IFNL2, SCGB1C1, YPEL5, ZNF217, SLC16A1, PPP2CA, EEF2KMT, TFDP1, RBM18, CEP192, COG3, ANXA8L1,
GPI, RTTN, EXOC5, ERCC6-PGBD3, MVD, PIGY, SHQ1, RPS19BP1, BPTF, YWHAG, MLST8, GTF2H4, PDCD5, FPGS, ARID4B, DUSP4, TAF2, NAMPT, ARMC5, NOTCH2NLA, TRIM61, NOMO1, IPPK, MDM2, RMI1,
XCL1, HYLS1, FNBP4, PDGFRA, VCF2, MAGOHB, TRIM37, VCX2, NACA, FECH, MICOS10, DDA1, EP300, PGP, ANKRD36, IGF1R, H2AC11, LDB1, UBIAD1, YAP1, UBE2H, DNTTIP1, ARHGAP11A, FNTB, HEATR3,
USP36, UPK3BL1, NDC1, RPL26L1, BRAP, COX6A1, PAPOLA, BSG, CTAGE9, STIL, BTAF1, BRAT1, TEDC1, PAXBP1, ZNF141, GPX8, CCNB1, DDX11, ZC3H18, TMEM258, SPOP, WDR46, PHIP, KAT5, ACTB,
DHX33, RAB10, UBA3, UAP1, VHL, PRKRA, THG1L, EIF2B1, TIMM17A, C19orf53, H2AC12, RPP25L, ACTR3C, PRPF39, PPIL1, COXFA4, LTAP1, PFDN1, ARFRP1, RTCB, DPY30, MCTS1, RFPL4A, TUBE1, LGALS9C,
NOL11, PTBP1, DNM1L, AK4, POLR1G, LLPH, YEATS4, NOP9, BMP2K, NDUFB7, MOCS3, KRT86, SMG7, KRTAP9-6, DCLRE1B, CCNC, USP7, EIF3H, RGPD1, HIKESHI, OTUD5, UROD, ST3GAL1, TRPM7, XRN1,
OGDH, CYCS, POLR1E, SKIC2, WDR26, HMGB3, DCP2, ARHGEF35, PHF6, MDM4, H2AB1, FAM25A, CDK2, SOX9, CENATAC, OSTC, BTF3, RFC1, VPS72, WNK1, DNAJB6, GFPT1, SLC2A1, YWHAE, EDC4,
NMT1, RRAGA, KDM8, HK2, SNAP23, TFB2M, IL9R, KRTAP4-8, LCE3D, LIMS4, SINHCAF, PIK3C3, METAP2, MAD2L1BP, AP1G1, CXXC1, COX6B1, PTPA, CDAN1, DHODH, CAND1, UBA6, EAPP
